Organism: Homo sapiens
Source: Enrichr library Elsevier Pathway Collection
Set type: genes taking part in a curated pathway
Resource: http://www.transgene.ru/disease-pathways/

Genes (20):
- GRIA1 (glutamate ionotropic receptor AMPA type subunit 1)
- MAPK7 (mitogen-activated protein kinase 7)
- GJB2 (gap junction protein beta 2)
- HTR2A (5-hydroxytryptamine receptor 2A)
- EGFR (epidermal growth factor receptor)
- MAPK1 (mitogen-activated protein kinase 1)
- TJP1 (tight junction protein 1)
- GJC1 (gap junction protein gamma 1)
- GJA1 (gap junction protein alpha 1)
- CTNNB1 (catenin beta 1)
- DBN1 (drebrin 1)
- ITPR1 (inositol 1,4,5-trisphosphate receptor type 1)
- MAPK3 (mitogen-activated protein kinase 3)
- GJB1 (gap junction protein beta 1)
- ADRB1 (adrenoceptor beta 1)
- CAV1 (caveolin 1)
- DRD1 (dopamine receptor D1)
- DRD2 (dopamine receptor D2)
- SP1 (Sp1 transcription factor)
- SGSM3 (small G protein signaling modulator 3)

Gene set: Gap Junction Assembly
